sinoatrial node disease
Caenorhabditis elegans, Alliance of Genome Resources disease annotations

A heart conduction disease that is characterized by dysfunction of the impulse-generating (pacemaker) tissue located in the right atrium of the heart which generates normal sinus rhythm.

Identifier: DOID:0050824
Synonyms: SA node; sinoatrial node disorder; sinuatrial node
Parent terms: is a heart conduction disease; is a muscle tissue disease
Child terms with annotated genes: sick sinus syndrome (10)
Evidence codes: IEA electronic annotation

Associated genes (4):
- gtl-2 (LSDAT_euk domain-containing protein): implicated via orthology, IEA based on trpm7 (Dre)
- unc-44 (AO66 ankyrin;Ankyrin-2;Trans-sialidase;UNC-44;ZU5 domain-containing protein): implicated via orthology, IEA based on Ank2 (Mmu)
- gon-2 (LSDAT_euk domain-containing protein;Transient receptor potential channel): implicated via orthology, IEA based on trpm7 (Dre)
- gtl-1 (TRPM SLOG domain-containing protein): implicated via orthology, IEA based on trpm7 (Dre)

Further genes annotated to more specific terms (9):
egl-19, gpb-1, srp-6, myo-2, srp-8, unc-54, myo-5, srp-7, srp-2
